Organism: Homo sapiens
Source: miEAA, NPInter mature

microRNAs (2):
- hsa-miR-374b-3p
- hsa-miR-374a-3p

microRNA set: MYZAP
